CD14+ Monocytes
Homo sapiens, Enrichr library Human Gene Atlas

Set type: genes expressed above or below average in a tissue or tissue sample
Resource: http://biogps.org/downloads/

Genes (383):
ADA2, ADAP2, ADGRE1, ADISSP, AHNAK, AIF1, ALDH3B1, ALOX5, ANKRD11, AOAH, AP1S2, AP5Z1, APAF1, ARAP1, ARHGAP27, ARL11, ARL8A, ARPC1B, ARPC4, ARRB1, ASAH1, ATF6, ATG7, ATPAF2, BID,
BLOC1S1, BLTP3B, BLVRA, BRI3, BST1, BTK, C14ORF91, C1orf162, C3AR1, CACNA2D3, CALCOCO2, CALHM2, CAMK1, CAMK2B, CAPG, CAPZA2, CARD19, CARS2, CASP1, CASP10, CASP4, CCM2, CCR1, CCR2, CD14,
CD163, CD1D, CD300C, CD302, CD33, CD4, CD44, CD68, CD86, CD93, CDA, CDC42EP3, CEBPD, CEBPG, CFP, CHKB, CHST15, CKLF, CLEC10A, CLEC4A, CLEC7A, CMTM7, CNPY3, COL6A1, COMMD10,
COMMD9, COQ2, CORO1B, COTL1, CPPED1, CPVL, CSF1R, CTDP1, CTDSP1, CTSS, CTSZ, CYB5R4, CYBB, CYP1B1, CYRIA, DDX28, DHRS7B, DHX8, DKFZP313P036, DMXL2, DNAJB12, DNASE1L1, DNTTIP1, DOK1, DOK2,
DPEP2, DSE, DUSP6, DYNC2H1, EFHD2, EHBP1L1, EIF4E2, EPSTI1, ERICH1, ESRRA, EXOC3, FAM32A, FAM89B, FBXL5, FBXO42, FCER1G, FCGR1BP, FCGR2A, FCN1, FGL2, FGR, FIG4, FKBP15, FMNL1, FOLR3,
FPR1, FZD2, GAA, GAS7, GLB1, GLIPR1, GLRX, GMIP, GOLGA2P10, GPAT3, GPATCH3, GPBAR1, GPR83, GPSM3, GRK3, HBEGF, HCK, HK2, HK3, HLX, HMOX1, HNMT, HPS1, HPSE, HS1BP3,
IDUA, IFI30, IFI35, IGSF6, IKBKG, IKZF1, IL10RA, IL13RA1, IL27RA, IMPDH1, ING1, ING4, INO80, IRAK3, ITGAX, JAK2, JMJD6, JUNB, KDM1B, KIAA0930, KYNU, LAMTOR2, LAMTOR3, LAT2, LGALS9,
LILRA1, LILRA2, LILRA3, LILRA5, LILRA6, LILRB1, LILRB2, LILRB3, LIPA, LOC132321, LOC255809, LOC374395, LPAR6, LRRC25, LSP1, LST1, LTA4H, LTB4R, LY86, MACROH2A1, MAFB, MAN2B1, MANBA, MAP3K3, MAPK14,
MAPK7, MAPKAPK3, MARCHF1, MARVELD3, MGAT2, MLX, MMP17, MS4A6A, MTMR14, MX2, MYO9B, NAAA, NADK, NADSYN1, NAGA, NAGK, NAIP, NAPRT, NCF2, NKIRAS2, NOD2, NRG1, NUBP1, NUP214, OAS1,
OCEL1, OGFR, OR10G4, ORAI3, OSBPL11, PAK1, PAK2, PANK2, PARD6G, PDZD2, PECAM1, PGLS, PHF21A, PIGX, PILRA, PISD, PLA2G7, PLCB2, PLEKHO1, PLPBP, PLSCR1, PLXDC2, POU2F2, PPM1F, PPM1M,
PPT1, PRAM1, PRMT2IP, PSAP, PSME3, PSTPIP1, PTGIR, PTK2B, PYCARD, PYGL, RAB27A, RAB31, RAB32, RASGRP4, RASSF4, RBBP5, RBP7, RCBTB2, RELT, RGS19, RGS2, RHOQ, RIN3, RNASE6, RNF13,
RNF130, RNF135, RNPEP, RTP4, RXRA, S100A4, SAMD4A, SCIMP, SCO2, SDHAF2, SERPINB1, SETDB1, SGSH, SH3BGRL3, SH3BP1, SH3BP2, SHKBP1, SIGLEC7, SIN3B, SIRPA, SLC11A1, SLC12A9, SLC15A3, SLC27A1, SLC27A3,
SLC2A6, SLC35A1, SLC38A2, SLC46A2, SLC7A7, SLCO3A1, SMA4, SMCO4, SNX11, SP8, SPG21, SPI1, SPTLC2, SQOR, SSR1, STAB1, STAT6, STK40, STX10, STX11, STXBP2, STYXL1, SULT1A1, SULT1A2, SUMF1,
TALDO1, TAPBPL, TBC1D2, TBL1X, TBXAS1, TCIRG1, TEX264, TFCP2, TFEB, THEMIS2, TIMM17B, TIPE2, TK2, TKT, TLN1, TLR2, TLR5, TM6SF1, TMEM121, TMEM127, TNFAIP2, TNFRSF1B, TNFSF10, TNFSF12, TNFSF13,
TOM1, TOR4A, TPK1, TRAFD1, TRAPPC11, TREX1, TRIM27, TRIM38, TRIP4, TSN, TSPO, TSSC4, TWF2, TYMP, TYROBP, UBE2R2, UBXN2B, USB1, USP3, VAMP3, VCAN, VIPAS39, VNN1, VPS18, VPS26C,
VSIR, WARS1, WAS, WASHC5, XRN2, ZDHHC7, ZNF503, ZNF710
